# Venous Thrombosis

Organism: Homo sapiens
Source: Harmonizome dataset HuGE Navigator Gene-Phenotype Associations
Set type: phenotype
Association: gene-phenotype associations by automated GWAS curation
Measurement: genetic association by text-mining

Formation of a blood clot (thrombus) inside a vein, causing the obstruction of blood flow. (Human Phenotype Ontology, HP_0004936)

Genes (122):
F7, PROC, ABCB1, LRPAP1, F12, STXBP5, GGCX, HLA-B, MTR, FGA, F2, IL1R1, HLA-DPB1, KLKB1, TNF, CFH, ACE, LTC4S, F8, ALPL, UCP2, SELP, JAK2, APOE, F11,
FUT2, PWAR1, GP6, IL4, ABO, F5, C4BPB, ZP1, TAF1, CYP4F2, IL6, TC2N, TLR2, LIPG, NFKB1, RGS7, F9, PROS1, IL10, HLA-A, SERPINA10, PROZ, NOS3, CD40, AGT,
ANXA5, PLAT, IL1B, PLG, APOH, TYMS, SELE, LTA, CYP2C9, VKORC1, ESR1, HIVEP1, ESR2, SELL, ADAMTS13, CYP3A5, MTRR, HRG, SERPINA1, KNG1, ICAM1, MEFV, VWF, FGG, CYP4V2,
SCARA5, AHCY, AQP2, MMP9, IL1RN, CCL2, NFKBIL1, IL1R2, PECAM1, HABP2, TNFRSF1A, CBS, STAB2, FGB, PAFAH1B2, PTGIR, HLA-DRB1, STX2, F13B, IRX3, CPB2, C4BPA, SELPLG, SERPINC1, CRP,
ADRB3, SERPINE1, GDF15, RFC1, APOA4, COMT, F13A1, ITGB3, THBD, PROCR, CLEC4M, TNFRSF1B, MTHFR, P2RY12, NFE2L2, ATIC, ITGA2, CXCL8, TFPI, F3, LRP1, ADRB2
